GO term: phosphodiesterase I activity
Species: Rattus norvegicus
Database: Gene Ontology annotations
Description: Catalysis of the sequential hydrolytic removal of 5'-nucleotides from the 3'-hydroxy termini of 3'-hydroxy-terminated oligonucleotides.
Identifier: GO:0004528
Parent terms: is a exonuclease activity; is a phosphoric diester hydrolase activity
Aspect: molecular function
Evidence codes: IBA biological aspect of ancestor; IDA direct assay; IEA electronic annotation; IMP mutant phenotype; ISO sequence orthology; ISS sequence or structural similarity; TAS traceable author statement

Genes annotated directly (4):
- Enpp1 (ectonucleotide pyrophosphatase/phosphodiesterase 1): enables, IDA PMID:17187902; IEA; ISS; IBA; 1 more
- Enpp2 (ectonucleotide pyrophosphatase/phosphodiesterase 2): enables, IMP PMID:17307740; IBA
- Enpp3 (ectonucleotide pyrophosphatase/phosphodiesterase 3): enables, TAS PMID:9096610; IEA; ISS; ISO
- Fan1 (FANCD2 and FANCI associated nuclease 1): enables, IEA; ISO
